Phenotype: resistance to magnesium chloride and sodium dodecyl sulfate (part 2 of 4)
Species: Schizosaccharomyces pombe
Database: PomBase single-locus phenotype annotations
Description: An increased chemical resistance phenotype observed in the vegetative growth phase of the life cycle in which cells grow in the presence of higher concentrations of magnesium chloride and sodium dodecyl sulfate than normal.
Identifier: FYPO:0009087
Synonyms: resistance to magnesium chloride and SDS; resistance to magnesium chloride and SDS during vegetative growth; resistance to magnesium chloride and SDS in combination; resistance to magnesium chloride and sodium dodecyl sulfate during vegetative growth; resistance to magnesium chloride and sodium dodecyl sulfate in combination; resistant to magnesium chloride and SDS
Parent terms: is a increased resistance to chemical during vegetative growth

Genes whose perturbation gives this phenotype, continued:
- mug2: mug2delta (deletion, cell growth assay) PMID:37787768
- mme1: mme1delta (deletion, cell growth assay) PMID:37787768
- rfp1 (SUMO-targeted ubiquitin-protein ligase subunit Rfp1): rfp1delta (deletion, cell growth assay) PMID:37787768
- SPOM_SPBC337.11: SPBC337.11delta (deletion, cell growth assay) PMID:37787768
- rpl4302 (60S ribosomal protein eL43): rpl4302delta (deletion, cell growth assay) PMID:37787768
- gid7: gid7delta (deletion, cell growth assay) PMID:37787768
- SPOM_SPBC106.03: SPBC106.03delta (deletion, cell growth assay) PMID:37787768
- SPOM_SPAC1705.02: SPAC1705.02delta (deletion, cell growth assay) PMID:37787768
- kap111: kap111delta (deletion, cell growth assay) PMID:37787768
- SPOM_SPBC18A7.02C: SPBC18A7.02cdelta (deletion, cell growth assay) PMID:37787768
- SPOM_SPBC16G5.06: SPBC16G5.06delta (deletion, cell growth assay) PMID:37787768
- kin1: kin1delta (deletion, cell growth assay) PMID:37787768
- rps1502: rps1502delta (deletion, cell growth assay) PMID:37787768
- dug1: dug1delta (deletion, cell growth assay) PMID:37787768
- mug153: mug153delta (deletion, cell growth assay) PMID:37787768
- cyp7: cyp7delta (deletion, cell growth assay) PMID:37787768
- SPOM_SPBC685.08: SPBC685.08delta (deletion, cell growth assay) PMID:37787768
- bud23: bud23delta (deletion, cell growth assay) PMID:37787768
- phb2: phb2delta (deletion, cell growth assay) PMID:37787768
- rps1102: rps1102delta (deletion, cell growth assay) PMID:37787768
- arg41: arg41delta (deletion, cell growth assay) PMID:37787768
- mbf1: mbf1delta (deletion, cell growth assay) PMID:37787768
- SPOM_SPBC336.16: SPBC336.16delta (deletion, cell growth assay) PMID:37787768
- rmt3: rmt3delta (deletion, cell growth assay) PMID:37787768
- rpp103: rpp103delta (deletion, cell growth assay) PMID:37787768
- alb1: alb1delta (deletion, cell growth assay) PMID:37787768
- kap114: kap114delta (deletion, cell growth assay) PMID:37787768
- psu2: psu2delta (deletion, cell growth assay) PMID:37787768
- gyp3 (GTPase-activating protein Gyp3): gyp3delta (deletion, cell growth assay) PMID:37787768
- tip41: tip41delta (deletion, cell growth assay) PMID:37787768
- mei3 (meiosis inducing protein Mei3;protein Mei3): mei3delta (deletion, cell growth assay) PMID:37787768
- frp2: frp2delta (deletion, cell growth assay) PMID:37787768
- sgf73: sgf73delta (deletion, cell growth assay) PMID:37787768
- pca1: pca1delta (deletion, cell growth assay) PMID:37787768
- rnf10: rnf10delta (deletion, cell growth assay) PMID:37787768
- SPOM_SPBC25B2.03: SPBC25B2.03delta (deletion, cell growth assay) PMID:37787768
- sec65 (RNA-binding signal recognition particle subunit Sec65): sec65delta (deletion, cell growth assay) PMID:37787768
- rxt2: rxt2delta (deletion, cell growth assay) PMID:37787768
- lem2: lem2delta (deletion, cell growth assay) PMID:37787768
- cox24: cox24delta (deletion, cell growth assay) PMID:37787768
- duc2: duc2delta (deletion, cell growth assay) PMID:37787768
- ssl1: ssl1delta (deletion, cell growth assay) PMID:37787768
- lam2 (guanyl-nucleotide exchange factor Lam2): lam2delta (deletion, cell growth assay) PMID:37787768
- rtr1: rtr1delta (deletion, cell growth assay) PMID:37787768
- SPOM_SPAC1093.07: SPAC1093.07delta (deletion, cell growth assay) PMID:37787768
- plb1: plb1delta (deletion, cell growth assay) PMID:37787768
- rps2401: rps2401delta (deletion, cell growth assay) PMID:37787768
- eos1: eos1delta (deletion, cell growth assay) PMID:37787768
- SPOM_SPBC13E7.07: SPBC13E7.07delta (deletion, cell growth assay) PMID:37787768
- ndi1: ndi1delta (deletion, cell growth assay) PMID:37787768
- SPOM_SPCP31B10.02: SPCP31B10.02delta (deletion, cell growth assay) PMID:37787768
- his7: his7delta (deletion, cell growth assay) PMID:37787768
- SPOM_SPCC777.17C (mitochondrial ribosomal protein subunit L9): SPCC777.17cdelta (deletion, cell growth assay) PMID:37787768
- ubp3: ubp3delta (deletion, cell growth assay) PMID:37787768
- naa50: naa50delta (deletion, cell growth assay) PMID:37787768
- SPOM_SPAC1B3.02C: SPAC1B3.02cdelta (deletion, cell growth assay) PMID:37787768
- pnc1 (nicotinamidase Pnc1): pnc1delta (deletion, cell growth assay) PMID:37787768
- itr1: itr1delta (deletion, cell growth assay) PMID:37787768
- rpl3202: rpl3202delta (deletion, cell growth assay) PMID:37787768
- hop1 (synaptonemal complex-associated protein hop1): hop1delta (deletion, cell growth assay) PMID:37787768
- urg3: urg3delta (deletion, cell growth assay) PMID:37787768
- chz1: chz1delta (deletion, cell growth assay) PMID:37787768
- pof9: pof9delta (deletion, cell growth assay) PMID:37787768
- SPOM_SPAC1399.01C: SPAC1399.01cdelta (deletion, cell growth assay) PMID:37787768
- tae1: tae1delta (deletion, cell growth assay) PMID:37787768
- slx1: slx1delta (deletion, cell growth assay) PMID:37787768
- erg2: erg2delta (deletion, cell growth assay) PMID:37787768
- coq8: coq8delta (deletion, cell growth assay) PMID:37787768
- meu6: meu6delta (deletion, cell growth assay) PMID:37787768
- dfg501: dfg501delta (deletion, cell growth assay) PMID:37787768
- SPOM_SPAC11E3.12: SPAC11E3.12delta (deletion, cell growth assay) PMID:37787768
- rpl901: rpl901delta (deletion, cell growth assay) PMID:37787768
- nab3 (poly(A)-binding protein Nab3): nab3delta (deletion, cell growth assay) PMID:37787768
- SPOM_SPAC11E3.14: SPAC11E3.14delta (deletion, cell growth assay) PMID:37787768
- dmc1: dmc1delta (deletion, cell growth assay) PMID:37787768
- crs1: crs1delta (deletion, cell growth assay) PMID:37787768
- SPOM_SPAC1B3.06C (UbiE family methyltransferase): SPAC1B3.06cdelta (deletion, cell growth assay) PMID:37787768
- byr3 (translational activator, zf-CCHC type zinc finger protein): byr3delta (deletion, cell growth assay) PMID:37787768
- SPOM_SPBC32H8.01C: vfa1delta (deletion, cell growth assay) PMID:37787768
- SPOM_SPCC1450.12: SPCC1450.12delta (deletion, cell growth assay) PMID:37787768
- SPOM_SPBC2A9.02: SPBC2A9.02delta (deletion, cell growth assay) PMID:37787768
- vcx1: vcx1delta (deletion, cell growth assay) PMID:37787768
- coy1 (CASP domain-containing family protein): coy1delta (deletion, cell growth assay) PMID:37787768
- SPOM_SPBC28F2.05C: SPBC28F2.05cdelta (deletion, cell growth assay) PMID:37787768
- mpd2: mpd2delta (deletion, cell growth assay) PMID:37787768
- SPOM_SPBC1778.03C: SPBC1778.03cdelta (deletion, cell growth assay) PMID:37787768
- psk1: psk1delta (deletion, cell growth assay) PMID:37787768
- sdh2: sdh2delta (deletion, cell growth assay) PMID:37787768
- ess1 (protein ess1): ess1delta (deletion, cell growth assay) PMID:37787768
- sul1: sul1delta (deletion, cell growth assay) PMID:37787768
- SPOM_SPCC757.05C (peptidase family M20 protein involved in glutathione catabolism): dug2delta (deletion, cell growth assay) PMID:37787768
- btb3: btb3delta (deletion, cell growth assay) PMID:37787768
- ilv6: ilv6delta (deletion, cell growth assay) PMID:37787768
- tam5: tam5delta (deletion, cell growth assay) PMID:37787768
- atg7: atg7delta (deletion, cell growth assay) PMID:37787768
- hhf3 (histone H4 h4.3): hhf3delta (deletion, cell growth assay) PMID:37787768
- his6: his6delta (deletion, cell growth assay) PMID:37787768
- snf30 (SWI/SNF complex subunit Snf30): snf30delta (deletion, cell growth assay) PMID:37787768
- gef3: gef3delta (deletion, cell growth assay) PMID:37787768
- shu1: shu1delta (deletion, cell growth assay) PMID:37787768
- utp16: utp16delta (deletion, cell growth assay) PMID:37787768
- SPOM_SPAPB2C8.01: pfl10delta (deletion, cell growth assay) PMID:37787768
- hgh1: hgh1delta (deletion, cell growth assay) PMID:37787768
- SPOM_SPAC186.03: SPAC186.03delta (deletion, cell growth assay) PMID:37787768
- SPOM_SPBC36.01C: SPBC36.01cdelta (deletion, cell growth assay) PMID:37787768
- hht1: hht1delta (deletion, cell growth assay) PMID:37787768
- pbi2: pbi2delta (deletion, cell growth assay) PMID:37787768
- abo2: abo2delta (deletion, cell growth assay) PMID:37787768
- mug132: mug132delta (deletion, cell growth assay) PMID:37787768
- sro1: sro1delta (deletion, cell growth assay) PMID:37787768
- SPOM_SPBC713.09: SPBC713.09delta (deletion, cell growth assay) PMID:37787768
- SPOM_SPAPB24D3.03: agm2delta (deletion, cell growth assay) PMID:37787768
- emi5: sdh5delta (deletion, cell growth assay) PMID:37787768
- SPOM_SPAC14C4.10C (Nudix family hydrolase): SPAC14C4.10cdelta (deletion, cell growth assay) PMID:37787768
- trp1322: trp1322delta (deletion, cell growth assay) PMID:37787768
- SPOM_SPBC31F10.17C: SPBC31F10.17cdelta (deletion, cell growth assay) PMID:37787768
- ppm1: ppm1delta (deletion, cell growth assay) PMID:37787768
- SPOM_SPAC11D3.01C: SPAC11D3.01cdelta (deletion, cell growth assay) PMID:37787768
- trk2: trk2delta (deletion, cell growth assay) PMID:37787768
- SPOM_SPAC29B12.13: SPAC29B12.13delta (deletion, cell growth assay) PMID:37787768
- emc6: emc6delta (deletion, cell growth assay) PMID:37787768
- atg1802: atg1802delta (deletion, cell growth assay) PMID:37787768
- nur1: nur1delta (deletion, cell growth assay) PMID:37787768
- aly2: aly2delta (deletion, cell growth assay) PMID:37787768
- SPOM_SPAC27E2.14: SPAC27E2.14delta (deletion, cell growth assay) PMID:37787768
- psg2: psg2delta (deletion, cell growth assay) PMID:37787768
- caf5 (plasma membrane spermine family transmembrane transporter Caf5): caf5delta (deletion, cell growth assay) PMID:37787768
- sol1: sol1delta (deletion, cell growth assay) PMID:37787768
- atp12: atp12delta (deletion, cell growth assay) PMID:37787768
- gap1: gap1delta (deletion, cell growth assay) PMID:37787768
- nat1: nat1delta (deletion, cell growth assay) PMID:37787768
- SPOM_SPAC24H6.10C: aro4delta (deletion, cell growth assay) PMID:37787768
- dre4: dre4delta (deletion, cell growth assay) PMID:37787768
- swi3: swi3delta (deletion, cell growth assay) PMID:37787768
- rer1: rer1delta (deletion, cell growth assay) PMID:37787768
- sdj1 (glyoxylase III Sdj1): sdj1delta (deletion, cell growth assay) PMID:37787768
- rho2: rho2delta (deletion, cell growth assay) PMID:37787768
- aah3: aah3delta (deletion, cell growth assay) PMID:37787768
- neo1: neo1delta (deletion, cell growth assay) PMID:37787768
- SPOM_SPACUNK4.17: SPACUNK4.17delta (deletion, cell growth assay) PMID:37787768
- nhp6 (High-mobility group non-histone chromatin protein): nhp6delta (deletion, cell growth assay) PMID:37787768
- rps403: rps403delta (deletion, cell growth assay) PMID:37787768
- ebp1: ebp1delta (deletion, cell growth assay) PMID:37787768
- spt6: spt6delta (deletion, cell growth assay) PMID:37787768
- mit1: mit1delta (deletion, cell growth assay) PMID:37787768
- mot2: mot2delta (deletion, cell growth assay) PMID:37787768
- arg5 (arginine specific carbamoyl-phosphate synthase subunit Arg5): arg5delta (deletion, cell growth assay) PMID:37787768
- mug131 (protein Mug131): mug131delta (deletion, cell growth assay) PMID:37787768
- hrk1: hrk1delta (deletion, cell growth assay) PMID:37787768
- lag1: lag1delta (deletion, cell growth assay) PMID:37787768
- rps902: rps902delta (deletion, cell growth assay) PMID:37787768
- iss9: iss9delta (deletion, cell growth assay) PMID:37787768
- avt5: avt5delta (deletion, cell growth assay) PMID:37787768
- ccs1 (superoxide dismutase Cu chaperone Ccs1): ccs1delta (deletion, cell growth assay) PMID:37787768
- yps1: yps1delta (deletion, cell growth assay) PMID:37787768
- mgr3: mgr3delta (deletion, cell growth assay) PMID:37787768
- qtr1: qtr1delta (deletion, cell growth assay) PMID:37787768
- SPOM_SPBC428.10: SPBC428.10delta (deletion, cell growth assay) PMID:37787768
- cbp1: cbp1delta (deletion, cell growth assay) PMID:37787768
- apq12: apq12delta (deletion, cell growth assay) PMID:37787768
- dbl3: dbl3delta (deletion, cell growth assay) PMID:37787768
- sea2: sea2delta (deletion, cell growth assay) PMID:37787768
- man1: man1delta (deletion, cell growth assay) PMID:37787768
- pcd1: pcd1delta (deletion, cell growth assay) PMID:37787768
- gga21 (adaptin family protein): gga21delta (deletion, cell growth assay) PMID:37787768
- slc1: slc1delta (deletion, cell growth assay) PMID:37787768
- gsf2: gsf2delta (deletion, cell growth assay) PMID:37787768
- cdd1: cdd1delta (deletion, cell growth assay) PMID:37787768
- iwr1 (RNA polymerase II nuclear import protein Iwr1): iwr1delta (deletion, cell growth assay) PMID:37787768
- trm140: trm140delta (deletion, cell growth assay) PMID:37787768
- SPOM_SPBP19A11.02C: SPBP19A11.02cdelta (deletion, cell growth assay) PMID:37787768
- sdh1: sdh1delta (deletion, cell growth assay) PMID:37787768
- irc3: irc3delta (deletion, cell growth assay) PMID:37787768
- SPOM_SPCC4G3.12C: SPCC4G3.12cdelta (deletion, cell growth assay) PMID:37787768
- SPOM_SPCC11E10.09C: SPCC11E10.09cdelta (deletion, cell growth assay) PMID:37787768
- SPOM_SPCPB1C11.02: SPCPB1C11.02delta (deletion, cell growth assay) PMID:37787768
- cwf20: cwf20delta (deletion, cell growth assay) PMID:37787768
- cue2 (SMR domain-containing protein): cue2delta (deletion, cell growth assay) PMID:37787768
- cyb502: cyb502delta (deletion, cell growth assay) PMID:37787768
- csk1: csk1delta (deletion, cell growth assay) PMID:37787768
- SPOM_SPAC977.05C: SPAC977.05cdelta (deletion, cell growth assay) PMID:37787768
- pac2: pac2delta (deletion, cell growth assay) PMID:37787768
- mde2: mde2delta (deletion, cell growth assay) PMID:37787768
- mug62: mug62delta (deletion, cell growth assay) PMID:37787768
- wdr83 (WD repeat-containing protein): wdr83delta (deletion, cell growth assay) PMID:37787768
- efm6: efm6delta (deletion, cell growth assay) PMID:37787768
- fep1: fep1delta (deletion, cell growth assay) PMID:37787768
- cfh2: cfh2delta (deletion, cell growth assay) PMID:37787768
- ecm33: ecm33delta (deletion, cell growth assay) PMID:37787768
- mlo2: mlo2delta (deletion, cell growth assay) PMID:37787768
- mkt1: mkt1delta (deletion, cell growth assay) PMID:37787768
- mug35: mug35delta (deletion, cell growth assay) PMID:37787768
- eng1: eng1delta (deletion, cell growth assay) PMID:37787768
- rps1001: rps1001delta (deletion, cell growth assay) PMID:37787768
- SPOM_SPBC16E9.20: SPBC16E9.20delta (deletion, cell growth assay) PMID:37787768
- SPOM_SPAC26F1.07: SPAC26F1.07delta (deletion, cell growth assay) PMID:37787768
- rps1401: rps1401delta (deletion, cell growth assay) PMID:37787768
- slm9: slm9delta (deletion, cell growth assay) PMID:37787768
- SPOM_SPAC4H3.17 (uncharacterized protein): SPAC4H3.17delta (deletion, cell growth assay) PMID:37787768
- efc25: efc25delta (deletion, cell growth assay) PMID:37787768
- SPOM_SPAC1687.17C (Der1 family protein): SPAC1687.17cdelta (deletion, cell growth assay) PMID:37787768
- SPOM_SPAC1565.03 (uncharacterized protein): SPAC1565.03delta (deletion, cell growth assay) PMID:37787768
- ctl1 (choline transmembrane transporter family protein): ctl1delta (deletion, cell growth assay) PMID:37787768
- paf1: paf1delta (deletion, cell growth assay) PMID:37787768
- qcr10: qcr10delta (deletion, cell growth assay) PMID:37787768
- hip1: hip1delta (deletion, cell growth assay) PMID:37787768
- SPOM_SPBC216.03 (uncharacterized protein): SPBC216.03delta (deletion, cell growth assay) PMID:37787768
- SPOM_SPBC21H7.03C: SPBC21H7.03cdelta (deletion, cell growth assay) PMID:37787768
- SPOM_SPAC9.02C: SPAC9.02cdelta (deletion, cell growth assay) PMID:37787768
- wtf7: wtf7delta (deletion, cell growth assay) PMID:37787768
- SPOM_SPAC22A12.14C: SPAC22A12.14cdelta (deletion, cell growth assay) PMID:37787768
- are1: are1delta (deletion, cell growth assay) PMID:37787768
- ctu1: ctu1delta (deletion, cell growth assay) PMID:37787768
- SPOM_SPBPB10D8.06C: ssu3delta (deletion, cell growth assay) PMID:37787768
- dbp7 (ATP-dependent RNA helicase Dbp7): dbp7delta (deletion, cell growth assay) PMID:37787768
- gtr1: gtr1delta (deletion, cell growth assay) PMID:37787768
- mok14: mok14delta (deletion, cell growth assay) PMID:37787768
- rsc58: rsc58delta (deletion, cell growth assay) PMID:37787768
- SPOM_SPAC29A4.22: SPAC29A4.22delta (deletion, cell growth assay) PMID:37787768
- ofd1: ofd1delta (deletion, cell growth assay) PMID:37787768
- meu22: meu22delta (deletion, cell growth assay) PMID:37787768
- dpp2: dpp2delta (deletion, cell growth assay) PMID:37787768
- trm13: trm13delta (deletion, cell growth assay) PMID:37787768
- SPOM_SPAC11D3.16C: SPAC11D3.16cdelta (deletion, cell growth assay) PMID:37787768
- amk2: amk2delta (deletion, cell growth assay) PMID:37787768
- SPOM_SPAC16E8.17C: sca1delta (deletion, cell growth assay) PMID:37787768
- cdk11: cdk11delta (deletion, cell growth assay) PMID:37787768
- gcn5: gcn5delta (deletion, cell growth assay) PMID:37787768
- cwf11: cwf11delta (deletion, cell growth assay) PMID:37787768
- mas5: mas5delta (deletion, cell growth assay) PMID:37787768
- psr1: psr1delta (deletion, cell growth assay) PMID:37787768
- SPOM_SPAC25B8.09: SPAC25B8.09delta (deletion, cell growth assay) PMID:37787768
- ssp2: ssp2delta (deletion, cell growth assay) PMID:37787768
- aah1: aah1delta (deletion, cell growth assay) PMID:37787768
- SPOM_SPCC1235.01: SPCC1235.01delta (deletion, cell growth assay) PMID:37787768
- rgs1: rgs1delta (deletion, cell growth assay) PMID:37787768
- tit1: tit1delta (deletion, cell growth assay) PMID:37787768
- seh1 (GATOR2-SEACAT complex WD repeat subunit Seh1): seh1delta (deletion, cell growth assay) PMID:37787768
- SPOM_SPAC13G7.09C: SPAC13G7.09cdelta (deletion, cell growth assay) PMID:37787768
- shk2: shk2delta (deletion, cell growth assay) PMID:37787768
- trm9: trm9delta (deletion, cell growth assay) PMID:37787768
- dpp1: dpp1delta (deletion, cell growth assay) PMID:37787768
- scd2: scd2delta (deletion, cell growth assay) PMID:37787768
- atg17: atg17delta (deletion, cell growth assay) PMID:37787768
- SPOM_SPAC57A7.07C: mht1delta (deletion, cell growth assay) PMID:37787768
- mef2 (mitochondrial translation elongation factor G): gfm2delta (deletion, cell growth assay) PMID:37787768
- naa30: naa30delta (deletion, cell growth assay) PMID:37787768
- SPOM_SPCC757.11C: SPCC757.11cdelta (deletion, cell growth assay) PMID:37787768
- rum1: rum1delta (deletion, cell growth assay) PMID:37787768
- bun107: bun107delta (deletion, cell growth assay) PMID:37787768
- hpt1: hpt1delta (deletion, cell growth assay) PMID:37787768
- pso2: pso2delta (deletion, cell growth assay) PMID:37787768
- hsp20: hsp20delta (deletion, cell growth assay) PMID:37787768
- cph1: cph1delta (deletion, cell growth assay) PMID:37787768
- cld1: SPAC6G10.03cdelta (deletion, cell growth assay) PMID:37787768
- icp55: icp55delta (deletion, cell growth assay) PMID:37787768
- psd3: psd3delta (deletion, cell growth assay) PMID:37787768
- pho2: pho2delta (deletion, cell growth assay) PMID:37787768
- rec11: rec11delta (deletion, cell growth assay) PMID:37787768
- imt3 (mannosyltransferase Imt3): imt3delta (deletion, cell growth assay) PMID:37787768
- cmc2 (cytochrome c oxidase biogenesis protein cmc2): cmc1delta (deletion, cell growth assay) PMID:37787768
- gpc1: gpc1delta (deletion, cell growth assay) PMID:37787768
- ser1: ser1delta (deletion, cell growth assay) PMID:37787768
- erd2: erd2delta (deletion, cell growth assay) PMID:37787768
- atg43: atg43delta (deletion, cell growth assay) PMID:37787768
- SPOM_SPBC1921.04C (uncharacterized protein): SPBC1921.04cdelta (deletion, cell growth assay) PMID:37787768
- sib3: sib3delta (deletion, cell growth assay) PMID:37787768
- set2: set2delta (deletion, cell growth assay) PMID:37787768
- dus2 (tRNA dihydrouridine synthase Dus2): dus2delta (deletion, cell growth assay) PMID:37787768
- mns1: mns1delta (deletion, cell growth assay) PMID:37787768
- iah1: iah1delta (deletion, cell growth assay) PMID:37787768
- SPOM_SPAC9G1.14: SPAC9G1.14delta (deletion, cell growth assay) PMID:37787768
- nup155: nup155delta (deletion, cell growth assay) PMID:37787768
- rad25: rad25delta (deletion, cell growth assay) PMID:37787768
- snt1: snt1delta (deletion, cell growth assay) PMID:37787768
- SPOM_SPAC2G11.09: SPAC2G11.09delta (deletion, cell growth assay) PMID:37787768
- SPOM_SPCC965.10: SPCC965.10delta (deletion, cell growth assay) PMID:37787768
- SPOM_SPBCPT2R1.01C: SPBCPT2R1.01cdelta (deletion, cell growth assay) PMID:37787768
- SPOM_SPAPB1A10.13: SPAPB1A10.13delta (deletion, cell growth assay) PMID:37787768
- dms1: dms1delta (deletion, cell growth assay) PMID:37787768
- SPOM_SPCC1322.09: SPCC1322.09delta (deletion, cell growth assay) PMID:37787768
- rps502: rps502delta (deletion, cell growth assay) PMID:37787768
- set9: set9delta (deletion, cell growth assay) PMID:37787768
- get3: get3delta (deletion, cell growth assay) PMID:37787768
- SPOM_SPAC1039.03: SPAC1039.03delta (deletion, cell growth assay) PMID:37787768
- SPOM_SPBC30D10.14: SPBC30D10.14delta (deletion, cell growth assay) PMID:37787768
- cox12: cox12delta (deletion, cell growth assay) PMID:37787768
- yta12: yta12delta (deletion, cell growth assay) PMID:37787768
- SPOM_SPAC977.17: aqp1delta (deletion, cell growth assay) PMID:37787768
- SPOM_SPAC57A10.07: SPAC57A10.07delta (deletion, cell growth assay) PMID:37787768
- SPOM_SPAC4F10.17 (uncharacterized protein): SPAC4F10.17delta (deletion, cell growth assay) PMID:37787768
- SPOM_SPAC17G6.03: efn3delta (deletion, cell growth assay) PMID:37787768
- SPOM_SPBC115.03 (gfo/idh/mocA family oxidoreductase): SPBC115.03delta (deletion, cell growth assay) PMID:37787768
- SPOM_SPCC1919.07: SPCC1919.07delta (deletion, cell growth assay) PMID:37787768
- ncs1: ncs1delta (deletion, cell growth assay) PMID:37787768
- dad1: dad1delta (deletion, cell growth assay) PMID:37787768
- mei2: mei2delta (deletion, cell growth assay) PMID:37787768
- SPOM_SPAC22A12.17C: SPAC22A12.17cdelta (deletion, cell growth assay) PMID:37787768
- otg3 (alpha-1,3-galactosyltransferase Otg3): otg3delta (deletion, cell growth assay) PMID:37787768
- SPOM_SPCC285.05: SPCC285.05delta (deletion, cell growth assay) PMID:37787768
- oxs1 (oxidative stress transcription coactivator/ribosome recycling protein Oxs1): oxs1delta (deletion, cell growth assay) PMID:37787768
- coa4: coa4delta (deletion, cell growth assay) PMID:37787768
- nat10: nat10delta (deletion, cell growth assay) PMID:37787768
- rpl2702: rpl2702delta (deletion, cell growth assay) PMID:37787768
- gyp1: gyp1delta (deletion, cell growth assay) PMID:37787768
- SPOM_SPAC694.02: SPAC694.02delta (deletion, cell growth assay) PMID:37787768
- aim18: aim18delta (deletion, cell growth assay) PMID:37787768
- ssn6: ssn6delta (deletion, cell growth assay) PMID:37787768
- mto1 (gamma tubulin complex linker Mto1): mto1delta (deletion, cell growth assay) PMID:37787768
- stt4: stt4delta (deletion, cell growth assay) PMID:37787768
- SPOM_SPAC630.06C: sni445delta (deletion, cell growth assay) PMID:37787768
- SPOM_SPAC17A5.05C: SPAC17A5.05cdelta (deletion, cell growth assay) PMID:37787768
- gmh6: gmh6delta (deletion, cell growth assay) PMID:37787768
- rgf2: rgf2delta (deletion, cell growth assay) PMID:37787768
- pdb1: pdb1delta (deletion, cell growth assay) PMID:37787768
- SPOM_SPAC1952.04C: SPAC1952.04cdelta (deletion, cell growth assay) PMID:37787768
- rdl2: rdl2delta (deletion, cell growth assay) PMID:37787768
- mug45: mug45delta (deletion, cell growth assay) PMID:37787768
- adh4: adh4delta (deletion, cell growth assay) PMID:37787768
- srm1: srm1delta (deletion, cell growth assay) PMID:37787768
- prs5: prs5delta (deletion, cell growth assay) PMID:37787768
- pcc1: pcc1delta (deletion, cell growth assay) PMID:37787768
- pit1 (serine/threonine protein kinase Pit1): pit1delta (deletion, cell growth assay) PMID:37787768
- muk1: muk1delta (deletion, cell growth assay) PMID:37787768
- mug20: mug20delta (deletion, cell growth assay) PMID:37787768
- oac1: oac1delta (deletion, cell growth assay) PMID:37787768
- SPOM_SPBC25B2.08: SPBC25B2.08delta (deletion, cell growth assay) PMID:37787768
- spo3: spo3delta (deletion, cell growth assay) PMID:37787768
- ppr2: ppr2delta (deletion, cell growth assay) PMID:37787768
- adg3 (beta-glucosidase Adg3): adg3delta (deletion, cell growth assay) PMID:37787768
- cox6: cox6delta (deletion, cell growth assay) PMID:37787768
- xan1: xan1delta (deletion, cell growth assay) PMID:37787768
- mug110 (protein mug110): mug110delta (deletion, cell growth assay) PMID:37787768
- hrd1: hrd1delta (deletion, cell growth assay) PMID:37787768
- uve1: uve1delta (deletion, cell growth assay) PMID:37787768
- pat10: pat10delta (deletion, cell growth assay) PMID:37787768
